peptidyl-arginine 3-dioxygenase activity
Canis lupus familiaris, Gene Ontology annotations

Catalyzes the reaction: 2-oxoglutarate + [protein]-L-arginine + O2 = [protein]-(3R)-3-hydroxy-L-arginine + CO2 + succinate.

Identifier: GO:0106157
Synonyms: L-arginine 3-hydroxylase activity
Parent terms: is a 2-oxoglutarate-dependent dioxygenase activity; is a catalytic activity, acting on a protein
Aspect: molecular function
Evidence codes: IBA biological aspect of ancestor; IEA electronic annotation

Genes annotated directly (1):
- KDM8 (lysine demethylase 8): enables, IEA; IBA
